# CA11

Organism: Homo sapiens
Source: Harmonizome dataset Pathway Commons Protein-Protein Interactions
Set type: interacting protein
Association: protein-protein associations from low-throughput or high-throughput protein-protein interaction data
Measurement: association by data aggregation

carbonic anhydrase XI. Carbonic anhydrases (CAs) are a large family of zinc metalloenzymes that catalyze the reversible hydration of carbon dioxide. They participate in a variety of biological processes, including respiration, calcification, acid-base balance, bone resorption, and the formation of aqueous humor, cerebrospinal fluid, saliva, and gastric acid. They show extensive diversity in tissue distribution and in their subcellular localization. CA XI is likely a secreted protein, however, radical changes at active site residues completely conserved in CA isozymes with catalytic activity, make it unlikely that it has carbonic anhydrase activity. It shares properties in common with two other acatalytic CA isoforms, CA VIII and CA X. CA XI is most abundantly expressed in brain, and may play a general role in the central nervous system. [provided by RefSeq, Jul 2008] (NCBI Entrez Gene Database, 770)

Genes (1):
- RIPK1 (receptor interacting serine/threonine kinase 1)

Link: http://www.ncbi.nlm.nih.gov/gene/770
